GO term: negative regulation of BMP signaling pathway
Species: Homo sapiens
Database: Gene Ontology annotations
Description: Any process that stops, prevents, or reduces the frequency, rate or extent of the BMP signaling pathway.
Identifier: GO:0030514
Synonyms: down regulation of BMP signaling pathway; down-regulation of BMP signaling pathway; downregulation of BMP signaling pathway; negative regulation of BMP signalling pathway; negative regulation of bone morphogenetic protein signaling pathway; negative regulation of bone morphogenetic protein signalling pathway
Parent terms: is a regulation of BMP signaling pathway; is a negative regulation of transmembrane receptor protein serine/threonine kinase signaling pathway; is a negative regulation of cellular response to growth factor stimulus
Regulates: negatively regulates BMP signaling pathway
Aspect: biological process
Evidence codes: IBA biological aspect of ancestor; IDA direct assay; IEA electronic annotation; IGI genetic interaction; IMP mutant phenotype; ISS sequence or structural similarity; TAS traceable author statement

Genes annotated directly (47):
- NBL1 (NBL1, DAN family BMP antagonist): involved in, IDA (has input BMP2) PMID:23063586; IMP PMID:25561725; ISS; IEA
- BAMBI (BMP and activin membrane bound inhibitor): acts upstream of or within, IMP (occurs in mesenchymal stem cell; causally upstream of negative regulation of osteoblast differentiation) PMID:21743293 | involved in, IBA
- RBPMS2 (RNA binding protein, mRNA processing factor 2): involved in, ISS
- MIR106A (microRNA 106a): acts upstream of, IDA (has input BMP2; causally upstream of negative regulation of osteoblast differentiation; occurs in mesenchymal stem cell of adipose tissue; has input BMP2; causally upstream of positive regulation of fat cell differentiation) PMID:23399447
- VWC2 (von Willebrand factor C domain containing 2): involved in, IBA; IEA; ISS PMID:17400546
- CAV1 (caveolin 1): involved in, IDA PMID:15657086
- SMAD7 (SMAD family member 7): involved in, IDA PMID:17438144; IEA
- MIR98 (microRNA 98): acts upstream of, IMP (has input BMP2; causally upstream of negative regulation of osteoblast differentiation; occurs in mesenchymal stem cell of the bone marrow) PMID:27860183
- UBE2D3 (ubiquitin conjugating enzyme E2 D3): involved in, TAS
- WNT1 (Wnt family member 1): involved in, IMP PMID:16194878
- GREM2 (gremlin 2, DAN family BMP antagonist): involved in, IEA
- TMEM53 (transmembrane protein 53): involved in, IMP PMID:33824347; IEA
- MIR210 (microRNA 210): acts upstream of, IMP (has input BMP2) PMID:29944867
- CHRD (chordin): involved in, IMP PMID:11472837; IBA
- PPARG (peroxisome proliferator activated receptor gamma): acts upstream of or within, IMP (occurs in mesenchymal stem cell; causally upstream of negative regulation of osteoblast differentiation) PMID:21743293
- SKI (SKI proto-oncogene): involved in, IDA PMID:14699069; IMP PMID:17054724; IBA
- MIR199A1 (microRNA 199a-1): involved in, IDA PMID:22821565
- TNFAIP6 (TNF alpha induced protein 6): involved in, IDA PMID:16771708
- GREM1 (gremlin 1, DAN family BMP antagonist): involved in, IDA PMID:15539560; IMP PMID:16816361; IMP PMID:27036124
- MIR100 (microRNA 100): acts upstream of, IMP (occurs in mesenchymal stem cell of adipose tissue; part of negative regulation of osteoblast differentiation) PMID:22684006
- SOSTDC1 (sclerostin domain containing 1): involved in, IDA (causally upstream of negative regulation of determination of dorsal identity; causally upstream of negative regulation of myoblast differentiation) PMID:15020244; IBA; IEA
- MIR20A (microRNA 20a): involved in, IGI with BMP2 (part of cellular response to hypoxia; occurs in respiratory system arteriole) PMID:22450430
- CRIM1 (cysteine rich transmembrane BMP regulator 1): acts upstream of or within, IMP (occurs in mesenchymal stem cell; causally upstream of negative regulation of osteoblast differentiation) PMID:21743293
- MIR885 (microRNA 885): acts upstream of, IMP (part of negative regulation of angiogenesis; occurs in microvascular endothelial cell) PMID:24882581
- ERFE (erythroferrone): involved in, IDA PMID:31800957
- GDF3 (growth differentiation factor 3): involved in, IDA (has input BMP4) PMID:18823971
- SMAD6 (SMAD family member 6): involved in, IMP (part of aortic valve morphogenesis) PMID:22275001; IMP PMID:30848080; IDA PMID:33667543; IDA (part of zygotic specification of dorsal/ventral axis) PMID:9436979; 1 more
- MIR125B1 (microRNA 125b-1): acts upstream of, IMP (occurs in mesenchymal stem cell of the bone marrow; causally upstream of negative regulation of osteoblast differentiation) PMID:28214897
- SMURF2 (SMAD specific E3 ubiquitin protein ligase 2): involved in, TAS; IBA
- MIR26A1 (microRNA 26a-1): involved in, IDA (occurs in endothelial cell of umbilical vein) PMID:24047927
- HIPK2 (homeodomain interacting protein kinase 2): involved in, IMP PMID:12874272
- TRIM33 (tripartite motif containing 33): involved in, IDA PMID:19135894
- MIR93 (microRNA 93): acts upstream of, IMP (part of negative regulation of osteoblast differentiation; occurs in mesenchymal stem cell of femoral bone marrow; has input BMP2; part of positive regulation of stem cell proliferation; occurs in mesenchymal stem cell of femoral bone marrow) PMID:28797104
- MIR214 (microRNA 214): acts upstream of, IMP (has input BMP2; occurs in mesenchymal stem cell of the bone marrow) PMID:30703347
- MTMR4 (myotubularin related protein 4): involved in, IMP PMID:23150675
- SOST (sclerostin): acts upstream of or within, IDA PMID:14633986 | involved in, IBA
- MIR195 (microRNA 195): involved in, IDA (occurs in nasopharynx; has input BMP2) PMID:31921616
- SKOR1 (SKI family transcriptional corepressor 1): involved in, IDA PMID:17292623; IBA
- NOG (noggin): involved in, IDA PMID:10780858; IDA PMID:15539560; IDA (part of mesoderm development) PMID:8752214; IEA; 4 more
- LEMD3 (LEM domain containing 3): involved in, IDA PMID:15647271
- UBE2D1 (ubiquitin conjugating enzyme E2 D1): involved in, TAS
- MIR302C (microRNA 302c): acts upstream of, IMP (has input BMP4; causally upstream of positive regulation of vascular associated smooth muscle cell migration; occurs in smooth muscle cell of the pulmonary artery) PMID:22988237
- SMURF1 (SMAD specific E3 ubiquitin protein ligase 1): involved in, TAS PMID:10458166; IDA (occurs in smooth muscle cell of the pulmonary artery) PMID:27214554; TAS; IBA
- CER1 (cerberus 1, DAN family BMP antagonist): involved in, IDA PMID:9660951; ISS; IEA; ISS PMID:10049596
- FSTL3 (follistatin like 3): involved in, IDA PMID:17878677
- DLX1 (distal-less homeobox 1): involved in, IMP PMID:14671321
- MIR199B (microRNA 199b): involved in, IDA (occurs in vein endothelial cell; part of negative regulation of angiogenesis; has input GDF2) PMID:32082362

Genes annotated directly: involved in, IBA (7):
SKIL, SKOR2, SPART, GPR155, CHRDL1, CHRDL2, VWC2L

Genes annotated directly: involved in, ISS; IEA (6):
FBN1, DAND5, LRP2, NOTCH1, HTRA3, SORL1

Complexes and other annotated entities (1):
- hsa-miR-155-5p: acts upstream of, IGI with BMP2, BMP7 (has input BMP2; has input BMP7) PMID:20427544
